immune system process (GO:0002376)
Mus musculus, miEAA, GO Annotations indirect mature

microRNAs (31):
mmu-miR-1199-5p, mmu-miR-122-5p, mmu-miR-124-3p, mmu-miR-128-3p, mmu-miR-130a-3p, mmu-miR-130b-3p, mmu-miR-22-3p, mmu-miR-27a-3p, mmu-miR-301a-3p, mmu-miR-3097-3p, mmu-miR-30a-5p, mmu-miR-3100-3p, mmu-miR-329-3p, mmu-miR-335-3p, mmu-miR-342-3p, mmu-miR-343, mmu-miR-362-3p, mmu-miR-375-3p, mmu-miR-377-3p, mmu-miR-451a, mmu-miR-466f-3p, mmu-miR-466f-5p, mmu-miR-466q, mmu-miR-467f, mmu-miR-5135,
mmu-miR-542-3p, mmu-miR-669c-3p, mmu-miR-672-3p, mmu-miR-704, mmu-miR-717, mmu-miR-759
